# TG(22:1(13Z)/20:4(5Z,8Z,11Z,14Z)/20:3n6)

Organism: Homo sapiens
Source: Harmonizome dataset HMDB Metabolites of Enzymes
Set type: metabolite
Association: protein-metabolite associations by manual literature curation
Measurement: association by literature curation

Genes (34):
- LPL (lipoprotein lipase)
- APOB (apolipoprotein B)
- LIPA (lipase A, lysosomal acid type)
- CETP (cholesteryl ester transfer protein)
- LIPG (lipase G, endothelial type)
- LIPC (lipase C, hepatic type)
- MOGAT1 (monoacylglycerol O-acyltransferase 1)
- DGAT2 (diacylglycerol O-acyltransferase 2)
- P4HB (prolyl 4-hydroxylase subunit beta)
- DGAT1 (diacylglycerol O-acyltransferase 1)
- PNLIPRP1 (pancreatic lipase related protein 1)
- CD36 (CD36 molecule (CD36 blood group))
- LIPF (lipase F, gastric type)
- PNLIPRP2 (pancreatic lipase related protein 2 (gene/pseudogene))
- MTTP (microsomal triglyceride transfer protein)
- CEL (carboxyl ester lipase)
- PLB1 (phospholipase B1)
- CES1 (carboxylesterase 1)
- APOE (apolipoprotein E)
- PNPLA4 (patatin like domain 4, phospholipase and triacylglycerol lipase)
- APOA4 (apolipoprotein A4)
- MGLL (monoglyceride lipase)
- APOA5 (apolipoprotein A5)
- APOA1 (apolipoprotein A1)
- MOGAT2 (monoacylglycerol O-acyltransferase 2)
- CPT1A (carnitine palmitoyltransferase 1A)
- CPT2 (carnitine palmitoyltransferase 2)
- MOGAT3 (monoacylglycerol O-acyltransferase 3)
- APOC3 (apolipoprotein C3)
- SLC27A1 (solute carrier family 27 member 1)
- PNPLA3 (patatin like domain 3, 1-acylglycerol-3-phosphate O-acyltransferase)
- CPT1B (carnitine palmitoyltransferase 1B)
- PNLIP (pancreatic lipase)
- LIPE (lipase E, hormone sensitive type)

Link: http://www.hmdb.ca/metabolites/HMDB51736
